apical part of cell
Homo sapiens, Harmonizome dataset COMPARTMENTS Text-mining Protein Localization Evidence Scores

The region of a polarized cell that forms a tip or is distal to a base. For example, in a polarized epithelial cell, the apical region has an exposed surface and lies opposite to the basal lamina that separates the epithelium from other tissue. (Gene Ontology, GO_0045177)

Set type: cellular component
Association: protein-cellular component associations from automated text-mining of biomedical literature
Measurement: association by text-mining

Genes (1119):
CFTR, AQP2, DNAH8, ABCB1, ABCC2, TJP1, AQP5, SLC26A4, AVP, MUC1, PIGR, NHERF1, ABCG2, OCLN, LRP2, SLC10A2, KCNJ1, AQP3, FGF4, EZR, SLC26A6, SLC26A3, AQP1, SLC9A3, SLC12A1,
SHH, TRPV5, PALS1, FGF8, ABCC3, TG, PARD6A, SCNN1A, CDH1, ALPP, ALPL, ALPG, SI, ABCC4, CUBN, PTH, ZP2, CD79A, SLC11A2, HSPD1, CLDN1, ANPEP, CLDN7, TRPV6, DPP4,
NHERF2, ALB, ABCC1, PDZK1, SLC2A2, STX3, NOTCH1, SLC22A8, RHBG, ATP4A, RHCG, KCNQ1, ATP12A, TF, MRPS7, HOXD13, KCNMA1, AQP4, ABCB11, FTH1, FTL, MSN, WNK4, P2RY2, FGF10,
ATP11A, PATJ, UPK1B, MUC4, NUMB, SLC15A1, SCNN1B, UPK2, RAB11A, SLC22A11, KLK3, SGK1, ABCG5, COX5A, SLC22A12, RDX, SLC4A4, SLCO1B1, CA2, SLCO2B1, CNTN1, SLC12A3, ACP3, UPK3A, UPK1A,
SLC2A9, LCT, MSX2, CALCOCO2, SCNN1G, FGF1, ABCB4, FN1, CD99, MUC5B, MSX1, DMBT1, INS, GNAT3, ABCG8, CLCA1, MUC2, CBLIF, SLC10A1, FCGRT, MGAM, SLC22A9, TPO, MYO5B, ITGA2,
EN1, CLDN4, CDC42, TFRC, SLC5A8, CALM1, CLCA4, CLCA2, HOXD11, CALM2, CALM3, AQP7, MAL, CAV1, NEDD4L, AVPR2, CDH2, SLC34A1, MUC16, KCNE3, SLC3A1, ATP6V1B1, NPC1L1, TRO, SLC39A4,
TOB1, SLC22A6, SLC5A4, CEACAM1, SLC36A1, AQP8, CALB1, CD55, CRB1, SLC16A3, SLC26A9, PRSS8, SLC26A7, ADCY2, SLCO1B3, GP2, ATP6V0A1, SLCO4A1, CYP3A4, SLC23A1, SLC6A19, CLDN3, CXCL8, ICAM1, CCK,
ACE, SLC22A10, SLC4A9, SLC5A12, DSPP, TJP2, IL1B, EGFR, SLC5A5, SLC46A1, VANGL2, WNT7A, KCNJ10, RAB8A, SLC15A2, MAL2, SLCO1C1, SLC9A2, APEH, OSGEP, TGFB1, STX4, AP1M2, CALCA, SLC22A1,
KCNN4, SLC29A2, NHERF4, PARD3, TAP1, SLC28A1, SLC40A1, SLC47A1, SLC34A2, MYO7A, NR1H4, ATP6V0A4, TLR5, DNAJC22, DUOX1, TNF, TALDO1, CRB3, FGF7, SLC2A1, KCNE2, KRT7, UMOD, SLC4A2, SLC4A1,
SLC16A8, ALPI, SCARB1, RHCE, ANXA2, MYO6, KLK1, HEPH, IGF1, AQP6, AFDN, ATP2B2, CD9, ANXA13, LGALS3, REN, SLC28A2, GUCY2C, CGN, RAB3D, FABP6, VIP, CD44, KNG1, ANO1,
GGT1, SLC26A1, PIGA, CEACAM7, MME, BMP4, LMX1A, SLC51A, SLC16A7, LYZ, MNX1, NPR1, MUC13, CA4, TRPM6, NSF, KCNQ4, SNAP23, IL1A, TRPV4, ABCA1, LAP3, RAC1, PLS1, MFGE8,
SLC30A1, DUOXA2, WWC1, RAC3, SLCO1A2, NPPA, SPP1, SLC16A1, SLC16A4, SCGB1A1, CLTRN, ACTG1, SHC4, NECTIN1, CSN1S1, PARD6B, STX2, DNM2, RGS18, DLX6, SLC13A2, SLC39A8, SLC22A2, GAST, SHROOM3,
SCRIB, DUOX2, SLC20A2, BMP2, CEACAM6, VAMP8, SLC7A9, PROM1, PKD2, CLDN16, LAX1, PKD1, NT5E, HFE, LIN7A, C19orf48P, RHD, F11R, F2RL1, AQP10, ADCY10, EPB41L5, SLC1A5, KCNE1, CLCN2,
SRC, FGF23, SLC2A5, GLB1, ATP7A, TST, TROAP, SNRNP40, SLC9A5, RAB25, CASR, TECTB, PDZK1IP1, KRT19, SLC34A3, CD164, NR3C2, ATP8B1, RBP3, LPO, SMUG1, SLC5A2, SLC9A6, SLC2A6, SLC39A5,
MFRP, TCN2, AQP9, KL, CDX2, KRT18, WNK1, GJA1, EPS8, HOXD12, LANCL3, KRT20, EPCAM, LTF, TUBA1A, LDLR, ENPP3, ZAN, STXBP2, PTCH1, RAB13, GPBAR1, SP8, PCNA, TLR2,
SNORA29, VCL, MYO1A, SLC51B, CCL2, ANK1, NOTUM, BSG, EEA1, SST, CLCN3, GLS, ACTB, SLC9A9, FOXJ1, STX1A, CYP7A1, PCDH15, SHROOM2, SLC26A2, CD46, CBL, MUC6, TNFSF13B, CTNNB1,
AKT1, TAC1, CCL20, CYLD, RLBP1, LLGL1, RCCD1, SLC13A1, HEBP1, EDN1, NPS, ERBB2, GLS2, PYY, JAM3, RAB5A, NPPC, FOLR1, SLCO4C1, HBEGF, RHO, MUC7, STK11, PLA2G1B, MYLK,
SLC30A4, CYBRD1, KIAA0586, DECR1, GSTA1, MUC17, MARK2, AP1M1, RSPO2, NECTIN2, CA7, SLC17A3, SLC12A7, EMX1, RAB27A, SLC12A2, P2RX4, CD59, SLC9A1, GSTA2, TNNT2, DUOXA1, ARF6, CASP3, ST14,
CLDN5, SLC29A1, SLC26A5, SLC19A1, STXBP3, SLC39A14, GSTA3, SLC5A11, IFITM2, ABCC13, CAT, BEST2, ESPN, GSTA4, RAB11B, TCN1, CLDN15, PTH1R, CLCNKB, TTR, TNFRSF11A, ATP2B1, ACTR3, SLC22A3, EVX1,
SLC26A11, SIX1, CASP8, CXADR, SLC14A2, VAMP2, KRT8, DLX5, CTSB, SLC5A6, CTSD, HOXA13, LGALS7, MPP3, INSM1, TRPV1, MMP2, AMBN, NGFR, LMAN2, ICAM2, TLR4, ACE2, CD4, CLU,
VAMP3, SLC4A8, AMELX, HAMP, RPE65, B2M, CA6, KCNQ5, ADRA2B, AMELY, CALB2, SLC22A5, SLC4A5, TBK1, ENPP1, PTPRO, MIP, GCG, NPHS1, CLCN5, SLC30A5, ATP2B4, MUC12, LEP, FGFR2,
ESR1, TSPO, AGTR1, SLC22A15, YAP1, SLC60A2, HGF, FGF2, SLC52A3, GREM1, FMN1, GUSB, CYS1, LGR5, SP9, CLDN19, FLOT1, DAB2, CD300LG, RAB43, ATIC, SDC1, EFS, HGFAC, IL6,
DVL2, LIN7C, CLEC2B, ADGRG2, ZNF135, VEGFA, GOPC, ELP1, VWF, RICTOR, FUT2, ATP6V1A, CTTN, FOLH1, MMP9, FLOT2, MARVELD2, IYD, CDHR5, BMP7, FURIN, NGF, VCAM1, SLC22A4, IGSF5,
SYCN, NCAM1, CAPN1, WNT5A, PHF13, PLCB2, CRB2, AP2M1, BYSL, FBXW4, MORN1, PPIG, SOD2, SLC6A14, RAP2B, SPINT1, MECOM, CELSR3, SLC26A10P, HMBS, TREH, ITGA6, LAMP2, ATP6V1B2, PIK3C2A,
TJP3, NES, P2RY4, PKHD1, SLC25A16, FZD8, SAR1A, H1-7, ATP7B, RAB27B, SLC6A20, YES1, KIRREL2, HAND2, KLF10, CAV2, NOS3, UGT1A6, NEDD4, FOXRED1, ELANE, PRL, CDH23, PAX6, ITGAM,
MET, HRAS, POU4F3, ENOX1, LPA, CRADD, RAB1B, CD81, SLC44A4, LAMP1, RAB11FIP2, WHRN, ABCC11, AARD, ARF3, NIN, RNASEH2A, LAMC3, CYP20A1, SDC2, GLI3, CTNNBIP1, SLC13A3, HSPA8, SLC6A4,
HSPA4, S100G, SYTL2, BEST1, ITGAV, IL13, ARHGAP1, ACHE, DAND5, CD63, MCAM, RHAG, GSN, HSD11B2, CLCN6, CCL5, TFF3, SLC14A1, RAB10, CHAT, SLC4A11, TLR9, KCNK5, POLB, AIF1L,
GUK1, PGR, SIX3, ACKR1, KCNK1, BGLAP, LGALS4, PTHLH, PLAC1, PKD1P6, NKX6-2, NPPB, AMOT, FGF9, DCT, IBSP, TBX1, ABCC12, CD2, PLAT, RAP1A, ATOH1, SLC9A8, AXIN2, WRNIP1,
NUDT21, AQP12A, GUCA2B, APOA1, VDR, RAB17, ASCL1, CLDN6, PLAU, C3, KCNA10, CD36, OSBPL6, RALGPS1, P2RX7, UPK3B, SLC47A2, KCNA1, CHRNA10, SAP30BP, ATP2C1, SEBOX, BDNF, STAU1, TPD52,
KRT13, SLC36A2, CTSS, DSP, JUN, TRPC3, VANGL1, ROR2, SLC2A12, PRKCI, SYP, IGLV3-9, C1R, SLCO2A1, CDH5, A4GALT, TRIM37, TPM1, VIPAS39, EXOC3, SLC19A3, SNX18, CHGA, PCDH11Y, SLC1A3,
ITGB1, MCM8, PROM2, SLC5A1, CXCL10, OTOF, APC, SHANK2, BBS2, ADRA2C, PLEKHA7, KCNK6, BSND, PCDH11X, BHLHA15, CHRNA4, SLC3A2, CADM1, TP53, GRP, PTP4A2, CLIC5, NUMBL, PTPN13, STRC,
STRCP1, HOXA11, ASIC2, PDE5A, LMX1B, NCF4, SEPTIN2, SLC29A4, WNT3A, M6PR, STAT6, STC1, ENPP2, RUNX2, LRPAP1, GRXCR2, SNRPF, NECTIN4, FOXN2, CACNG5, ANKRD22, COCH, GGT2P, LALBA, MMD,
TGM2, AQP11, ABCG1, LSS, FUT1, KCNJ12, PVALB, CTSA, DUSP23, RAP2C, HNF4A, P2RY6, SLC10A6, TGFB3, HBA2, HOXA10, AGT, SELE, LEPR, FGF16, ANXA4, SLC6A18, PIP, LMCD1, PROX1,
MERTK, YBX3, MGP, PHEX, MARCHF7, CDKN2A, SLC12A6, NTF3, P2RX2, EPB41, FSCN1, PALM2AKAP2, SLC6A6, LPAR2, FGF17, HLA-B, KRT14, JAM2, TECTA, RERE, ADCY6, ARHGAP17, LAMB2, MMP7, ADSL,
ATP6V1E1, WNT11, MAP2, MUC3A, INA, PDGFC, NEUROD4, PTPA, MUC20, GJB6, SPTBN5, THY1, MELTF, TMEM67, CTNND1, TIAM1, BLM, CDHR2, INSC, SELENOW, RRH, AREG, ENO2, HAND1, KRT75,
PKD2L1, TIMP2, PGRMC1, IGF2R, SLC22A20P, PDPN, TBX5, SLC4A3, MYO5C, DUSP6, FZD3, NF2, KRT5, ITPR2, GFAP, CSF2, KIRREL1, GJB2, CSN3, ADRA2A, ITGAL, GLUL, TBX22, L1CAM, EXOC5,
CAV3, BPIFA2, ATP2C2, ATP6V1E2, CXCL5, CSN2, PTPN11, MGAT4C, DLL1, VIL1, PLG, RYR1, GRB2, APOB, OVGP1, RAP2A, FOXL1, DMRT3, MKS1, CLDN9, UGT1A1, KRAS, WNT3, TRPC6, SLC13A5,
INSR, CCT3, PODXL, CDH13, SLC8A1, MYO9A, SCARB2, ERBB3, NUMA1, LGALS1, UBE2S, F2, NR3C1, TGOLN2, CD24, CGNL1, USP10, NPY, PGM3, SDF4, DEFB4A, ANXA5, ANXA1, NRAS, DCTN1,
PPCS, PRRX1, GOT2, STX7, SLC7A7, ASGR2, LIN7B, RAB18, ASGR1, ADCYAP1, ROS1, MYL12A, HSD3B1, NTS, AHR, IFT88, JAG1, ZNF77, CPN1, OTP, KLK15, ESAM, DYNLRB1, WDR55, ARID3B,
CELSR1, KCNA4, UBE2K, ARHGEF1, MUC15, RB1, FABP1, KCNJ15, AFP, LCN2, USF2, MARCKS, MPZ, ITGA3, EPHA4, IGFBP2, F3, RNF112, CA14, APOLD1, ATP1B1, ETV3, ATP6V1G3, SELL, PSG9,
SPON2, MAF, CEMP1, IQGAP1, HPGDS, CLIC4, MAPK14, PTGER4, CD68, ITGB5, AURKA, CYP4Z1, TRPM7, NAA15, CXCL1, DHX29, PRNP, KRT4, GPAT3, ATP6V0A2, CHRFAM7A, PTGS2, CPSF4, CASP9, CSH1,
FOS, DNTT, FOXP2, TBP, FADD, MMP11, CA1, SPRY1, VPS33B, TBC1D9B, GALNT6, SLC19A2, C1QTNF5, CASP2, ADA, ERBB4, SEPHS2, TIMP1, ELMOD1, SPINT2, CDX1, GHRL, PLAC8, KIFC3, ACR,
PANX1, TMPRSS15, MS4A12, LMO7, VMAC, NAPA, KCNJ2, PTPRD, G6PC1, SIX4, MLPH, TMSB15A, ARHGDIA, ADAM17, SPARC, CLCNKA, SLC35A2, CSH2, IGF1R, MEGF11, RBSN, CLDN10, MUL1, FGFR1, AR,
TNC, ENPEP, TBX4, SHBG, ABCC5, CCDC34, HMGCR, MMP1, PTPN12, PLBD1, C1GALT1, SLPI, MMP3, PTPRQ, PRSS21, CILK1, EPHB3, CANX, PGF, ALX4, PTEN, PCSK7, PRKN, PTPN3, IRF6,
TGFB2, NOG, PAFAH1B1, ATR, KCNE4, PRRC2A, SGSM3, P4HB, DCHS1, PRICKLE2, CD320, SOX9, NR1I2, FUZ, CP, TRPC1, LPAR5, FLRT3, AMH
